Organism: Homo sapiens
Source: DisGeNET, curated associations
Class: Disease or Syndrome

Associated genes (47):
- MYO9B (myosin IXB): score 0.60; CTD, GENOMICS_ENGLAND; 1 papers
- HLA-DQA1 (major histocompatibility complex, class II, DQ alpha 1): score 0.50; CTD; 0 papers
- HLA-DQB1 (major histocompatibility complex, class II, DQ beta 1): score 0.50; CTD; 0 papers
- BACH2 (BACH transcriptional regulator 2): score 0.42; CTD; 1 papers
- THEMIS (thymocyte selection associated): score 0.41; CTD; 1 papers
- CTLA4 (cytotoxic T-lymphocyte associated protein 4): score 0.40; CTD; 0 papers
- ETS1 (ETS proto-oncogene 1, transcription factor): score 0.40; CTD; 1 papers
- HLA-DPB1 (major histocompatibility complex, class II, DP beta 1): score 0.40; CTD; 1 papers
- IFNG (interferon gamma): score 0.40; CTD; 1 papers
- IL15 (interleukin 15): score 0.40; CTD; 1 papers
- TGM2 (transglutaminase 2): score 0.40; CTD; 1 papers
- ICOSLG (inducible T cell costimulator ligand): score 0.40; CTD; 1 papers
- ZMIZ1 (zinc finger MIZ-type containing 1): score 0.40; CTD; 1 papers
- IL21 (interleukin 21): score 0.40; CTD; 1 papers
- CXCL10 (C-X-C motif chemokine ligand 10): score 0.34; CTD; 1 papers
- MMP3 (matrix metallopeptidase 3): score 0.34; CTD; 1 papers
- FCGR3A (Fc gamma receptor IIIa): score 0.32; CTD; 1 papers
- MAGI2 (membrane associated guanylate kinase, WW and PDZ domain containing 2): score 0.32; GENOMICS_ENGLAND; 1 papers
- UBD (ubiquitin like modifier D): score 0.32; CTD; 1 papers
- APOB (apolipoprotein B): score 0.31; CTD; 1 papers
- CD80 (CD80 molecule): score 0.31; CTD; 1 papers
- TNFRSF9 (TNF receptor superfamily member 9): score 0.31; CTD; 1 papers
- MMP12 (matrix metallopeptidase 12): score 0.31; CTD; 1 papers
- CXCL11 (C-X-C motif chemokine ligand 11): score 0.31; CTD; 1 papers
- TFF1 (trefoil factor 1): score 0.31; CTD; 1 papers
- APOC3 (apolipoprotein C3): score 0.30; CTD; 1 papers
- RUNX3 (RUNX family transcription factor 3): score 0.30; CTD; 1 papers
- CD36 (CD36 molecule (CD36 blood group)): score 0.30; CTD; 1 papers
- CCR4 (C-C motif chemokine receptor 4): score 0.30; CTD; 1 papers
- ACE (angiotensin I converting enzyme): score 0.30; CTD; 1 papers
- IFI27 (interferon alpha inducible protein 27): score 0.30; CTD; 1 papers
- LCN2 (lipocalin 2): score 0.30; CTD; 1 papers
- LPL (lipoprotein lipase): score 0.30; CTD; 1 papers
- CXCL9 (C-X-C motif chemokine ligand 9): score 0.30; CTD; 1 papers
- PCK1 (phosphoenolpyruvate carboxykinase 1): score 0.30; CTD; 1 papers
- S100A9 (S100 calcium binding protein A9): score 0.30; CTD; 1 papers
- SOAT2 (sterol O-acyltransferase 2): score 0.30; CTD; 1 papers
- TNFRSF14 (TNF receptor superfamily member 14): score 0.30; CTD; 1 papers
- VNN1 (vanin 1): score 0.30; CTD; 1 papers
- LRAT (lecithin retinol acyltransferase): score 0.30; CTD; 1 papers
- SLC6A14 (solute carrier family 6 member 14): score 0.30; CTD; 1 papers
- UPB1 (beta-ureidopropionase 1): score 0.30; CTD; 1 papers
- UGT1A4 (UDP glucuronosyltransferase family 1 member A4): score 0.30; CTD; 1 papers
- PIWIL2 (piwi like RNA-mediated gene silencing 2): score 0.30; CTD; 1 papers
- ASAH2 (N-acylsphingosine amidohydrolase 2): score 0.30; CTD; 1 papers
- GBP5 (guanylate binding protein 5): score 0.30; CTD; 1 papers
- CAPN8 (calpain 8): score 0.30; CTD; 1 papers

Disease: Celiac Disease
UMLS: C0007570
